# syndactyly

Organism: Xenopus laevis
Source: Alliance of Genome Resources disease annotations
Evidence codes: IEA electronic annotation

A synostosis that results in the fusion of two or more digits.

Associated genes (11):
- bhlha9.L (basic helix-loop-helix family member a9 L homeolog): implicated via orthology, IEA based on BHLHA9 (Hsa)
- bhlha9.S (basic helix-loop-helix family member a9 S homeolog): implicated via orthology, IEA based on BHLHA9 (Hsa)
- gli3.L (GLI family zinc finger 3 L homeolog): implicated via orthology, IEA based on GLI3 (Hsa)
- gli3.S (GLI family zinc finger 3 S homeolog): implicated via orthology, IEA based on GLI3 (Hsa)
- irf6.2.L (interferon regulatory factor 6, gene 2 L homeolog): implicated via orthology, IEA based on IRF6 (Hsa)
- irf6.2.S (interferon regulatory factor 6, gene 2 S homeolog): implicated via orthology, IEA based on IRF6 (Hsa)
- irf6.S (interferon regulatory factor 6 S homeolog): implicated via orthology, IEA based on IRF6 (Hsa)
- nog.L (noggin L homeolog): implicated via orthology, IEA based on NOG (Hsa)
- nog.S (noggin S homeolog): implicated via orthology, IEA based on NOG (Hsa)
- smo.L (smoothened, frizzled class receptor L homeolog): implicated via orthology, IEA based on SMO (Hsa)
- smo.S (smoothened, frizzled class receptor S homeolog): implicated via orthology, IEA based on SMO (Hsa)

Further genes annotated to more specific terms (43):
cacna1c.L, cacna1c.S, ccnq.S, chuk.S, fgf10.L, fgf10.S, fgf16.L, fgf16.S, fgfr1.L, fgfr1.S, fgfr2.L, fgfr2.S, fgfr3.L, fgfr3.S, fras1.L, fras1.S, frem2.L, frem2.S, gja1.L, gja1.S, grip1.L, grip1.S, hoxd13.L, hoxd13.S, ihh.L,
ihh.S, lmbr1.L, lrp4.L, lrp4.S, megf8.L, megf8.S, nectin1.L, nectin1.S, nedd4l.L, nedd4l.S, rab23.S, ripk4.L, ripk4.S, shh.L, shh.S, twist1.L, twist1.S, wdpcp.L

Identifier: DOID:11193
Synonyms: polysyndactyly; symphalangism; symphalangy; syndactylia; syndactylias; webbing of digits
Parent terms: is a synostosis; is a Congenital Limb Deformities
Child terms with annotated genes: brachydactyly-syndactyly syndrome (2); tarsal-carpal coalition syndrome (2); popliteal pterygium syndrome (6); Timothy syndrome (2); synpolydactyly (2); sclerosteosis (2); oculodentodigital dysplasia (2); cleft lip-palate-ectodermal dysplasia syndrome (2); periventricular nodular heterotopia 7 (2); orofacial cleft 7 (2); LADD syndrome (6); Fraser syndrome (6); Cenani-Lenz syndactyly syndrome (2); congenital heart defects, hamartomas of tongue, and polysyndactyly (1); syndactyly type 8 (2); syndactyly type 1 (2); syndactyly type 3 (2); syndactyly type 4 (3); syndactyly type 5 (2); syndactyly-telecanthus-anogenital and renal malformations syndrome (1); acrocephalosyndactylia (11)
